# phlorizin hydrolase activity

Organism: Canis lupus familiaris
Source: Gene Ontology annotations
Aspect: molecular function
Evidence codes: IEA electronic annotation

Catalysis of the reaction: phlorizin + H2O = beta-D-glucose + phloretin.

Genes annotated directly (1):
- LCT (lactase): enables, IEA

Identifier: GO:0140749
Parent terms: is a hydrolase activity, hydrolyzing O-glycosyl compounds
